Organism: Homo sapiens
Source: Harmonizome dataset HMDB Metabolites of Enzymes
Set type: metabolite
Association: protein-metabolite associations by manual literature curation
Measurement: association by literature curation

Genes (34):
- APOC3 (apolipoprotein C3)
- LIPE (lipase E, hormone sensitive type)
- LPL (lipoprotein lipase)
- PNLIPRP1 (pancreatic lipase related protein 1)
- LIPA (lipase A, lysosomal acid type)
- PNPLA4 (patatin like domain 4, phospholipase and triacylglycerol lipase)
- APOA1 (apolipoprotein A1)
- MOGAT3 (monoacylglycerol O-acyltransferase 3)
- MTTP (microsomal triglyceride transfer protein)
- DGAT1 (diacylglycerol O-acyltransferase 1)
- LIPC (lipase C, hepatic type)
- APOB (apolipoprotein B)
- APOA4 (apolipoprotein A4)
- CEL (carboxyl ester lipase)
- CES1 (carboxylesterase 1)
- P4HB (prolyl 4-hydroxylase subunit beta)
- CPT1A (carnitine palmitoyltransferase 1A)
- CPT1B (carnitine palmitoyltransferase 1B)
- APOE (apolipoprotein E)
- MOGAT1 (monoacylglycerol O-acyltransferase 1)
- MOGAT2 (monoacylglycerol O-acyltransferase 2)
- CPT2 (carnitine palmitoyltransferase 2)
- PNLIPRP2 (pancreatic lipase related protein 2 (gene/pseudogene))
- PLB1 (phospholipase B1)
- LIPF (lipase F, gastric type)
- CD36 (CD36 molecule (CD36 blood group))
- PNLIP (pancreatic lipase)
- CETP (cholesteryl ester transfer protein)
- DGAT2 (diacylglycerol O-acyltransferase 2)
- PNPLA3 (patatin like domain 3, 1-acylglycerol-3-phosphate O-acyltransferase)
- MGLL (monoglyceride lipase)
- LIPG (lipase G, endothelial type)
- APOA5 (apolipoprotein A5)
- SLC27A1 (solute carrier family 27 member 1)

Set: TG(20:3n6/18:1(11Z)/20:3n6)
Link: http://www.hmdb.ca/metabolites/HMDB53761
